Organism: Homo sapiens
Source: Harmonizome dataset JASPAR Predicted Human Transcription Factor Targets 2025
Set type: transcription factor
Association: target gene-transcription factor associations predicted using known transcription factor binding site motifs
Measurement: association by computational motif search

Genes (2500):
TFDP1, TMEM87B, UBE2QL1, FGD3, SLC39A13-AS1, H3C7, RAB3A, AFDN, KCNS2, ZNF750, MT1H, SCO2, H2BC4, PAG1, FMR1, LTBP3, H4C15, PMEL, MT2A, TMEM119, FAM25G, SGK3, KRTAP10-2, ZNF835, TPK1,
EIF3K, CD47, RAB5B, KCTD11, DESI2, CDH15, MT1X, MT1M, SLC7A8, TCEA3, RBMY1J, SCX, MARCHF9, ATP11A, PSAPL1, GPR146, SURF1, SURF2, P2RY8, PRPF6, CCDC191, SREK1IP1, LGALS9C, RPS27L, COMP,
KRTAP16-1, TSPY10, SLC2A7, ZNF367, SMIM29, KCNH8, SYTL1, PCSK1N, CRELD1, AKAP8, RBM14-RBM4, TNFRSF18, MMP28, KDELR2, CERS6, SCGB1A1, MT1E, VDR, MAP4K1, TEX38, KCNIP4, GPM6B, KRTAP2-3, KRTAP12-2, TRIM33,
GNPDA1, ELP2, SLC39A6, FYB2, MMEL1, ALPP, CSGALNACT1, RNASE12, TRIM27, SLITRK5, CSNK2A2, SCGB1C2, XRCC6, SEPTIN6, PLIN4, FADD, ADAM8, CNBP, SLC39A4, MGAT5, MT1B, TIGD5, RBMY1B, RBMY1D, KCNH2,
PDE4A, ALPK3, RPL12, LRSAM1, RGPD5, FXYD6-FXYD2, PUDP, CENPVL2, ART3, PCLO, TMTC1, SLC6A3, TRIM35, PTK2B, LRRC61, ARX, DISP1, KIF11, IDE, SH2D3C, NLRP2B, NAT8, MAG, CPXM2, CLSTN1,
ZFYVE26, FAM161A, ZNF565, ZNF282, LITAF, TBL3, TSSK3, EPHA6, RBM38, LGALS12, HTRA3, CTAG2, LAPTM5, FRMD4B, SRSF2, FMC1-LUC7L2, ACVR1C, LRRC74A, ANGEL1, TIMM21, TUBGCP6, BCL2L11, LRRK1, POTEJ, TRIT1,
HSPA8, PARD3, NDUFA2, SHC4, USP48, ALPG, RTP1, SUSD5, BIRC5, SIGMAR1, SERINC2, CSMD1, DMAP1, SOX3, ANXA8L1, CELA2A, TBC1D1, PROC, CSP2, ABITRAM, CSTF2T, ZG16B, NHLRC1, MACROH2A1, HOXA11,
TUBAL3, TSPOAP1, CREBZF, LY6L, AIM2, UNC13A, CFAP126, CXXC1, RGL4, EHD1, SELENOW, DNER, USP9Y, LONP1, NGRN, NCOA3, CEACAM8, DUSP28, SLC24A4, TBCK, COMMD3-BMI1, EMC7, PGBD4, DHDDS, ZSWIM6,
DGKK, MIA, SLC7A10, TOR3A, NAA30, ZNF329, PMVK, LILRA4, USP32, EFHC2, FBXW12, SP8, CEP104, NLGN2, POLR2B, RBM12B, NANOS1, PARP12, ZFP57, XPO4, TBC1D24, PNPT1, ADRA1A, PLPPR2, UPK1A,
PPP3CA, OCA2, CRTAC1, CTAGE8, CCDC177, NOP2, ZNF74, MPP2, HSPE1-MOB4, NOL4, HSPE1, RNASE1, MIA3, UBE2W, TPSG1, ZNF197, ZNF530, SLC35A2, ALDH7A1, SLC25A37, NDUFB3, HYCC2, MTHFD1L, PIWIL3, MIURF,
PLXNB1, SERPINA2, RNF214, H3C13, ZBTB11, DSC3, OBP2B, SLC30A1, PINX1, KIAA2012, PHPT1, FAM236A, MBD4, CBY3, ALDH3A1, SPEF1, CHI3L1, KRT71, EFCC1, PODXL, ZFHX4, KRTAP10-7, PPIAL4E, DMRTA2, CEACAM19,
DHX30, FRAS1, UBALD1, QTMAN, FXN, CENPVL3, RNASET2, APEH, RPS6KA2, POTEH, ZNF529, KRT40, MAGI2, BRMS1L, LY75-CD302, ASAH2, SKA2, ATP5MJ, VPS36, HNRNPH2, FLRT3, ZNF586, CORO1A, MCM6, HSD17B4,
MORN5, NDUFA8, MS4A3, CD180, ADAMTS13, MAPK1IP1L, PTGS1, HOXD8, LCN1, DERL3, UBXN10, ATXN2L, RASAL3, RNF111, SLC1A7, PRRT4, HSF4, IGFBP6, CTDSPL, ZNF25, LNX1, THTPA, NUP62, PMEPA1, KLHDC8A,
KCNE3, ZNF552, PRKX, TMEM44, LRIG1, NPL, SLC44A4, GSC2, PIM2, MAGOHB, CHCHD6, SFXN5, KIZ, ZCCHC9, ZFHX2, FGF1, ATF5, JADE2, ANKAR, CACNA1B, GALNT15, SLC47A2, GFRA4, RUVBL2, POFUT3,
KPNA1, GP5, NANOS2, SERP1, NAB2, CMTM1, AURKC, BRINP1, CD300LF, RYBP, SMARCA1, CSF2RB, KRTAP10-5, SBDS, HRNR, ALG2, SEC61B, LOXL3, MRPL50, ZNF212, SPACA5, BTBD16, FCRL3, DDAH1, DKK1,
COL4A6, ISCA1, CD70, GOLGA8T, C1QL3, OR2V1, SARDH, SNTB2, DDX18, FBXL14, ZC3HAV1L, BEX2, NARS1, B4GALT2, ATOSA, SRSF5, FLACC1, AREG, ABHD15, TMPPE, GLB1, CWC25, PPIAP39, ABCA2, PDRG1,
HYOU1, MEIOSIN, SIGIRR, WDR31, MPST, USP54, S100A4, S100A3, CFH, ARHGAP45, HILPDA, LCMT2, SLC27A6, DAXX, TAGLN2, ZNF852, RWDD3, HAMP, IL3RA, NDUFA10, TEPSIN, XYLT1, NPW, MAD1L1, H2AC25,
MILR1, ANKRD37, TOP2A, PEMT, FAM90A1, MUC3B, CBLN1, OR8B4, EMILIN1, ETAA1, CSRNP2, NDUFB10, CEP63, ARHGAP6, ST6GAL1, DDTL, MAP7D2, TRIM37, LYRM7, INKA1, PRUNE2, FUT9, HRK, ZNF526, CCER1,
FCHSD2, SLC25A31, TMA7B, SEPTIN8, COLEC12, SLC9A9, KIFC1, ACP6, GOLGA8Q, AP4M1, PTP4A3, POLK, HOOK2, PRKN, TAL1, RBL1, ABCB6, NKX6-1, AKIP1, DENND2B, TMEM248, SEPHS1, AGMAT, HIPK2, H2AC11,
DHCR24, PIGQ, NHLRC4, TMEM151B, ST6GALNAC6, ARGLU1, NEUROG2, GALNTL6, CR1L, FOXP4, NLGN4X, URB1, RBIS, CBR4, PEAK1, HMG20A, NDUFS5, HSPA5, GLIS1, UQCC5, USP6NL, NOSIP, B4GALT4, DFFB, MAD2L2,
PRIMA1, IFNL4, ISM1, EML1, OR10J5, NMNAT3, TULP1, BCL11B, COPS7B, FREM1, TMEM218, ABCC6, GLS2, SLCO1B1, PACRG, SLC6A18, ADORA1, PRMT5, CSAD, CIMAP1D, PYGM, CD164L2, ZNF607, CRABP1, DACH1,
NDUFA13, TSSK6, UVRAG, RASD2, ALDH1A2, JPH3, SPRR2F, MYL9, ZNF648, HAGHL, CCT6A, KRT82, HID1, OR7A17, CTU1, ZNF140, NOA1, TPTE2, DEFB128, TDRD10, SHE, RHOD, CACTIN, ATP5MC1, MSH6,
COA4, ZNF160, TLN2, UBE4A, LCE1F, KIF18B, KTI12, SYNGR4, TMEM143, SPNS1, RPS6KA4, GPR78, KIF20B, GOLGA8N, XYLT2, ABCF3, TTR, GALP, MT1G, SYT17, MLKL, SHISA9, SULT1A1, LMBR1, GAL3ST3,
CRYGN, MATCAP1, CPNE1, SLC6A4, ERLIN1, ANKRD29, SLC16A3, IBA57, NT5DC3, FAM163B, ACSBG2, HMGXB4, GABRB1, GABRA4, CEND1, ARFIP2, GRB2, TADA2B, ZNF860, ATRNL1, DNAJC27, PSMA4, SAMD10, FAM20C, CERK,
HNF1A, CFAP100, FAM184A, PRAMEF26, GOLGA8H, GOLGA8J, TVP23C-CDRT4, SCD5, PTGES2, ANLN, MED10, POLGARF, CABP2, PPP2R3A, RPRM, SCN8A, SIAH3, UNC5A, NSMCE4A, TARS3, BOLA2B, JMJD4, ARNT2, CHAMP1, KPNA3,
CCDC134, ENOPH1, HNRNPDL, BID, CCL14, PSMG1, LRRFIP1, RBMS1, BTBD17, CTAGE9, CTAGE6, NDC1, LTB4R, CIDEB, BCAP31, TACR2, BAK1, AHRR, GGH, OR10J4, THAP12, GVQW3, RPL15, SSBP4, LRP11,
GABARAP, SEC22A, ZNF814, AAGAB, OR13C3, ZNF605, CHFR, ZBTB40, CLDN23, INTS6L, FKBP1B, WDCP, INSYN2A, OR52R1, HM13, POLDIP2, ATP2B3, VMA12, SHISAL2A, SMCO4, HEXB, FAM117A, APOBEC3D, PTF1A, ZIC2,
DPCD, PVALEF, POLRMT, PFKFB4, UPF1, RAMP3, MRPL51, ACSF3, DSCAM, PPP2R3B, ZNF746, LGALS3, GJB3, DNA2, ZHX3, RENBP, RPS3, CLDN2, SLC2A5, TULP4, IGFBP7, SKAP1, CYP2W1, TBX18, NARS2,
BMP2, SLC32A1, WNT6, DNAJA1, FOXR2, IFT88, TCF7, THAP11, ZNF624, TAFA3, IGF1R, HEATR3, ARHGAP12, SERPINA9, CLCN2, ITIH4, GNG13, CCSAP, BSN, FAM199X, GEMIN6, SRSF7, TLX2, RIN1, SALL4,
EEF1AKMT2, TRMT44, GPNMB, NXN, GPBAR1, IL9R, DNAJC7, DDB1, TMEM109, SKA3, MRPL57, GBGT1, EGLN2, TACR1, ETV2, CLEC20A, POLR2D, KLHL29, MAML3, SLPI, CARD16, DDX3X, SPRR1B, PLCXD3, VPS39,
LIPT2-AS1, CABP4, GBA2, RCAN2, PCP2, PIERCE1, SPTBN4, ZNF273, CHEK2, LLGL1, PPA2, RNASE7, RIPOR3, FGFR1OP2, INTS13, HPS5, HECA, UROC1, USP36, NXPH3, HCAR1, KCNC2, PRND, PCSK7, RNF14,
OR2S2, PDE4B, ARMCX4, TOR2A, PPP6R3, BFSP2, BANF2, PHACTR2, NAE1, RBBP8NL, COA7, POTEA, RASSF1, RBFOX1, SYNGR3, AGL, PRR11, CHCT1, POTEM, CARMIL3, IFNAR1, STAU2, CMC1, SEPTIN14, OPCML,
KRTAP10-6, ZNF146, RABL2B, CPLANE2, OR2M4, CDKL5, WAPL, FANCE, CLDN7, CXCL6, EXOSC7, PLEKHN1, DHX58, ATP6V1G2, DAB2IP, PHF11, ATP11B, COX18, DLK2, SEL1L2, KATNA1, LYPD3, NDUFC2-KCTD14, FASN, RPAIN,
EDEM3, TNNT3, ZNF691, INIP, LRCOL1, SLC25A17, ADPRS, CHRAC1, CEL, MED16, PHF13, MEAF6, MADD, PRAF2, GK, ZNF382, BATF3, GALNT8, ZCCHC8, ADAMTS17, IL7R, NOXRED1, EXD3, NOXA1, OR10H1,
MTF2, TIMM9, CYP4F3, APIP, EFCAB10, HOXB4, ZNF630, NBAS, PRXL2B, BUB1, OR2B11, VKORC1L1, OTX2, SAV1, CXCR3, ZCCHC24, RGS20, TEX29, GGACT, ZNF189, FAM53B, OSGEPL1, BGN, SERPINB5, LOC112694756,
SPRR2G, TIMMDC1, CKMT1A, CKMT1B, DNAJC14, AVPR1A, STRC, TMEM213, PDSS2, CD300LB, PHYKPL, PIP4K2A, EFNA2, COL9A3, SNU13, IL1R1, CLMP, UBIAD1, MB, CPA6, DMAC2, SPAG5, PKMYT1, TCEAL8, SMPDL3A,
HHIPL2, MYBL1, GAPDHS, RPL29, KRTAP10-3, SPECC1L, CABP7, KIAA1191, ELFN2, PSD2, SPATA12, MAP2K5, SEZ6, EAPP, CYP2E1, OR10Q1, PCDH10, CCPG1, PIERCE2, GJD3, TMEM265, CYP4F2, TIPE3, TBC1D3G, DUT-AS1,
SELENOT, DNASE1L2, IRX4, OR51G1, FBLIM1, SIRPB2, FOXL1, E2F5, NSD1, E2F8, SCAF1, DCT, FAM168B, CD101, CTSZ, SPG21, COLGALT2, LRP2, HEPACAM, RNF213, VSX1, LPIN1, REEP1, OR1L6, CAVIN2,
ZNG1A, REC8, MFSD12, GRIP2, WNT7A, SLCO4A1, SFTPA2, SYCN, ZNF589, RINT1, PRR23E, H2BC26, TIGD2, FAM13A, RNF126, HES4, GDI2, YTHDF1, SLC25A19, CHORDC1, S100A7, KMT2D, MYO3A, NECAP1, HKDC1,
PPFIBP2, HMGCLL1, LRRC9, LONRF1, IL15RA, LIG4, PKD1L3, KAT7, TAAR5, EIF5A2, GSDME, PLPPR1, MRI1, UCP1, PHF5A, HCRT, SYCE1L, OR52W1, INTS7, DTL, MESD, GTF2F1, CHPF, MAB21L4, TMEM160,
ANKS3, DNAAF8, OPHN1, EDC3, PRKAR1B, RIOK2, XPO6, WSB1, EHBP1L1, IQCF6, ITSN2, GRIK4, ANKRD13D, CIMIP4, PDHA1, TMPRSS4, MRPS2, TMED6, CEBPD, PEPD, GLB1L3, FOXL3, ACY3, TP53I11, CNKSR3,
STEAP3, TRAPPC2, OFD1, FHAD1, MYL7, TNFRSF14, ACTA1, TEX19, HELZ2, MRC2, UTRN, KIF2B, ANAPC16, PLAGL1, IRAG1, HDX, ADAM11, IDUA, LY86, RPS27, CEP295, TMEM170A, KNDC1, MAP3K2, AFF3,
SNAPC1, HYI, AGAP9, TCHH, SCARB2, CAMK2B, CHCHD5, OXSM, GALT, PRELID2, OSBPL5, TTLL10, FRZB, LCN2, TRAF3IP2, SMIM44, IL4I1, SRSF4, LMO2, PLEKHB2, TH, KMT5B, BEAN1, MAN2B1, WDR83,
NPM2, BTBD9, NFATC4, LCN9, SPATA24, KLHDC4, MSL3B, PLAUR, SH2B2, PIK3R6, POLR1D, LRRC73, POMGNT2, KBTBD11, PRSS55, PDGFD, PRR23D2, SYNPO2L, EPS15L1, XKR5, PRDM4, TRIM36, CHD1, NRG2, EBF3,
NTSR2, CD74, FBXL22, KLF5, RFXAP, PPP2R5A, LRBA, RBM10, GIMAP6, H2AC7, ACVR2B, TAAR2, GNG5, UBE2G2, ANKRD30A, DEFB131B, DEFB131A, ISOC2, CYP8B1, CDR2L, SSC5D, NT5M, NSMCE2, WASHC5, TBC1D3L,
RNF138, NELFB, SUGP2, F11R, CFHR4, ZNF414, KRTAP12-4, CASTOR2, KCNS1, CCNI, SULT4A1, TEX2, BNC2, PFN3, AIG1, TGFBR2, PLA2G2A, DPEP1, VPS11, RASAL1, SOAT2, FGF19, TNFRSF12A, DDHD2, XRCC3,
WDSUB1, ACTR3C, MALL, MELK, GDPD2, ZNF598, NOSTRIN, C1QA, ATP5PD, DBNDD2, PCNX4, ANOS1, SNX3, NKX2-5, FAM236C, DNAJC3, ZNF254, SSR4, AMPD3, CASR, SCART1, RNF224, IRF2, RHOT1, POLR3A,
RAB28, HSFX1, COL9A1, SDCCAG8, CEP170, PGM1, ITGB3BP, CSRP1, GNMT, PDIA5, NPNT, PEX11B, KDELR3, GYS1, WDR1, HEY1, PDIA2, PPHLN1, YAF2, PSPH, CCDC50, APBB2, BCKDHB, HDGFL1, NPB,
RPS6KB1, TUBD1, DIPK1A, ANAPC13, CPNE9, UBASH3A, SIN3B, CDK2AP1, TLE6, NDN, RECQL4, HMGCS2, SLC4A5, ZNF501, MAP6D1, ALDH8A1, SYCP3, PPARA, LIMK1, LIN52, ISOC1, ESRRA, ITGA8, ABTB2, PPIL3,
INTS2, MAGI3, BRD3OS, MICU3, ZKSCAN4, MAPK12, RELL1, SLC66A1, NSMF, AIFM2, RIPPLY2, UBE2E2, APOBEC3A_B, PIK3AP1, SLC18A2, CCNH, H2BC5, CIPC, ARHGAP20, ZNF581, ZNF580, PORCN, MTRF1L, GYPC, ACSM1,
CBX2, ZBTB4, POLR2A, SLC6A6, CLEC18C, EVPLL, LRRC23, KCNK2, TACC2, RASAL2, SLC35H1, BET1, TRAPPC6B, MRGPRX4, NUP214, RSPH10B, MTSS1, CPNE2, INHA, KIF26A, PHACTR4, GLYR1, CD1D, ACER2, XAGE3,
PAPSS1, UBE2V2, SSTR5, ITPKB, RBM33, HRURF, KIAA0408, ZBTB7C, UAP1, MS4A15, SCN2A, ARHGEF26, CLIC1, USP7, PLEKHG6, HINT2, YOD1, SSX4, CLSTN2, EEFSEC, TYSND1, GGT5, ZNF7, SLC15A5, ZNF516,
MED7, RBP3, SNCA, ERCC3, LRFN2, SDE2, SLC38A1, SOX11, PRC1, TSR3, GNPTG, CLEC1B, RAB40B, FOXL2NB, FOXL2, AIFM1, TNFRSF1A, LRRC25, SLC13A5, DCDC2C, OR56B1, GABRG3, SFTPA1, SCOC, SPCS3,
ABAT, ELAPOR2, MRE11, BMP10, PLA2G15, GPR156, CRYBB2, ODAD2, OR6J1, KIF14, NMD3, FIBCD1, OSTF1, NMRK1, MOB2, SEC61G, POU2F1, COA3, ZNF823, PRR18, CENPO, PTRHD1, SLC25A2, TMEM61, KMT2B,
RAX2, TOB2, GK2, TMEM45B, RAB4B, HAT1, PPM1M, ACD, SLC4A4, RRAGB, RNF145, RNASE2, ARHGAP39, GABRG2, KRT19, WFDC8, CCDC6, KLF10, ZNF787, TAS2R9, TSPYL4, AKAP5, AKR1B15, DTNB, NUP85,
TMEM38A, NUBP2, DAPK3, MUSK, PATZ1, CTAG1B, GMNN, UXT, TIMP3, LDB3, ODF2L, HNRNPR, GRK6, PAIP2, ADM2, NCOA2, KPNA6, MPHOSPH10, MCEE, TRPM3, BRD10, ARPC4-TTLL3, GPR37, RTL1, NUDT18,
SCYL3, ZNF740, AGAP3, UPK3A, PRELP, VTA1, SLC22A31, SFTPB, OPN1MW3, SSNA1, NUTM2F, ACE2, CNIH2, LILRA1, CBFA2T2, CCDC116, OCM2, MAP4K5, CA13, ASIC2, CRIP3, ZNF567, UBE3C, SATB2, ZNF570,
BPI, FSTL1, SHPRH, ZNF622, ANKRD66, VCF2, IQCC, COPRS, PAQR6, HINT1, HLX, OR52E2, CCDC39, SMG9, TNFRSF10C, SLC12A8, HERC3, PYURF, PIGY, DGCR8, FYRD1, WLS, ARSH, ZNF875, HAPLN3,
FAM167A, MNAT1, TAC4, PAGE2B, DNMT1, ARMC5, SLC13A3, SDF4, IKBKB, CENPM, SMIM45, ARL3, SFXN2, UCHL5, HYAL3, NAA80, WNT3A, NADK, GRK5, SIVA1, PTPN7, LPAR1, COX19, PAAF1, LRRC8E,
SCN9A, PAX7, PMPCA, ENTR1, TRAF7, ADAT2, PEX3, RNF183, NOD1, EHD3, CAPN14, NOVA2, GON7, XPC, LSM3, GCLM, GPT2, OR2Y1, PEX10, PCYT2, NPIPB8, NAA50, ATP6V1A, LRIG3, GABRA6,
ADAM19, SNX11, DDIT4, DRD1, XRCC4, ZNF816-ZNF321P, ZNF816, APOBEC3H, NCOA7, PRELID3A, DUSP4, CD302, LRFN5, TRADD, TIMM10B, S100A13, CHTOP, EPX, ANKMY1, VWCE, PTMA, GPR137, MYT1L, ARHGEF17, PARK7,
TRAPPC6A, ITM2C, EXOSC10, ST6GALNAC1, POMP, MMP15, CATSPERQ, GLMP, TCF3, YY1AP1, CCDC121, MACROH2A2, CLTCL1, SNW1, CUTA, RNF175, ABCG1, ZNF497, STX3, RNF227, AGPAT3, CHAC1, EFR3A, TJP1, MYOZ3,
FBN3, TMEM26, TMX4, NCF2, PGBD1, IFT122, PLXDC1, BLTP3A, CENPVL1, SULF2, TTLL1, LRRC4, TSC22D1, MAPDA, CST3, ELMO1, CCDC15, LY6E, SPOCK3, LCN10, H2BC14, SAFB, TMEM35B, FCN2, TICRR,
LDHA, NLE1, ADAMTS2, PTGIR, MRPL37, FATE1, PLA2G6, UBA3, RBP1, STIP1, TRIM39, NIPA1, FAM187B, ITGAV, SHISA6, TCP11L2, FAF1, PRDM6, EIF2B5, CHRNB4, JPH1, ZNF667, H2BW1, APOO, GPR137B,
KRT74, PCDHGA5, MROH5, ARSI, UMOD, MEF2C, IGFL1, TMEM41B, ESR1, EFNA1, GRHPR, NUDT4, GMPS, ATP6V0C, PUM3, TEX9, ITGA11, SIGLEC6, ZNF260, PARP15, OSBPL7, NUDT1, MRM2, SEMA3B, NCR2,
DCAF4, AIF1L, GJA5, GFI1, NBPF3, CDK15, MRPS10, DHRS4, FOXB2, NDUFA6, SUSD1, CYB5R2, ASB18, SETD5, FZR1, PLIN2, ZNRF3, RPS15, VPS4B, SLC25A36, CES4A, ZXDB, TIMCC, RPS20, RAB23,
GTF2IRD1, PRAME, ZIM3, KRABD2, CTXN3, ARHGAP11A, ZNF593OS, RGL3, ADSL, IFNA2, MAPK8IP2, ARHGAP22, BTBD19, RPL22, TSNARE1, LRP5, ABRA, DYM, PLCB1, CERS1, ELOA2, RWDD2B, SCIN, LYPD6B, SEC31A,
NKD1, ELF2, PA2G4, PPEF1, PRLH, INAVA, IL33R, IL18R1, PPP2CA, CD59, CSRP3, TIMM23, PTPN18, ANAPC2, CXCL12, CD163L1, ERCC1, ZNHIT1, HOXB9, CCL22, MZF1, GPRC5B, H1-4, CNTN4, NUDT11,
LRRC37A2, EPN2, RERE, SEC16A, SDK1, LAS1L, PRAG1, FREM3, LCE2A, DMTN, GRM7, APOL1, JRK, MED12, TEKT4, OR6B3, ZFAND1, LOC102724428, EPHA5, CFAP58, GRPEL1, RAC2, TMEM97, OXT, VGLL3,
PPP1R3G, VWA3B, IRS4, SOX1, SNX19, IL13, IP6K2, PREX1, ZNF296, IGFBP3, ZNF564, TMEM238, PDPR, NDUFAF3, YJU2B, SCN4B, CCM2, RNF150, RALGDS, RO60, SNX25, NOX4, RAD54L, RBM15, METTL8,
KRTAP5-3, GMIP, ZNF777, SLC7A5, KRTAP5-7, PDLIM2, REV3L, KRTAP2-2, FLAD1, SIRAL2, ZNF674, SF3B1, SAT2, ZNF732, SYNGR1, LHB, NEDD4, METAP2, GNB2, CEBPA, TJP2, SPSB4, ATOH1, LYPLAL1, MED15,
EGFL6, CCNJL, OR3A2, LHX3, BPY2B, BPY2, WRAP53, ZNF431, SLC22A16, PRRT1B, ADGB, LOX, GINS2, P3R3URF, LNCEGFL7OS, GIT2, ZNF239, BRIX1, DDHD1, QARS1, IFT38, EGFL7, TENT5C, EPOP, OR2I1,
FOXK2, IRGC, DLX6, TRIM65, PIM3, HNRNPH1, YWHAG, SSRP1, ZNF135, FKBP5, GCH1, CCDC154, ZNF317, GJB5, MOSMO, PTPRT, ROCK2, ST13, MNT, APBA1, SIGLEC9, TRIB3, IQCF1, CNOT3, LRRC75B,
AGAP5, SMIM1, RNASEH2A, MID2, PDCD2, CCL18, RAB29, PJA2, MAB21L1, FAM220A, SMIM10L3, DNAI3, TSPYL6, GNAZ, ACSL5, VPREB1, ADAMTS16, CDHR4, ERVV-2, KMT5A, NSD3, SERPINE2, GPRIN1, FZD7, HACE1,
AP5Z1, MUC12, RPP14, HTD2, PLEKHM2, ZNF416, PCBP1, NEIL1, RFK, MOB3B, TRPV3, OR52B6, FOSL2, RUMY2, MX1, PLA2G1B, SSU72, SNX21, TNNC2, MZT2A, CPNE7, USP18, SLC25A23, SNCAIP, QDPR,
COX10, LOC100288966, DGKQ, NAGPA, HSF2, SLC22A3, PNMA8C, NOM1, ALK, GPR63, GADD45G, SETD2, APTX, NUAK2, RNF38, MXRA8, HLA-B, AMDHD1, PLXNB2, C1QTNF1, TRIM6-TRIM34, MROH8, PNMA6A, DGUOK, MAF,
KRTAP12-1, CDRT15L2, DMRTB1, GBX1, STXBP3, OR4N2, TERB1, ZSCAN12, GADL1, CLEC19A, TMEM222, NETO2, PNPLA7, RBM15B, MYL12A, PROCR, PCED1A, VPS16, GNPNAT1, ZBTB12, DOK6, TNFSF13, BSND, GLCCI1, A2ML1,
PARP10, CTSF, CNTN2, ZNF584, HS3ST3B1, CHCHD1, SERTAD1, OTUD4, DUSP2, DNM1L, TBC1D2B, SH2D7, NKAIN3, ANKRD49, SACM1L, RBPMS, RIPK2, CITED4, COL5A3, MRS2, OLFM2, TRIB1, ODF2, ANKRD40, SLC17A7,
WDR90, EXOC3L4, ECI2, MAFG, ERAP1, PLA2G2E, VPS13C, NIPSNAP1, RAPGEF6, PRKCE, SLC15A2, WDR35, ATP13A2, SLC12A3, PRPF38B, PEX13, WHR1, ZC3H13, COL23A1, KCNIP1, RMC1, CHTF18, SLC13A2, TP53RK, ATP6V1C2,
GEMIN5, SSH2, GLDN, TMEM126B, SLC6A14, NT5DC2, TIMM44, AKAP10, CD9, JAK1, ZBTB18, ANO9, EN2, PRR20E, IQSEC2, NGFR, HINFP, SEL1L, NF1, PMAIP1, NOCT, MAGEB5, B4GALNT1, FFAR1, NIPAL4,
EFCAB11, TDP1, SLC35F5, RIMS3, TFRC, ZNF514, CCDC73, SLC22A23, SLC33A2, RPS19, ZC3H6, EPPK1, LTK, CYP4F12, HCN4, LOC107987479, GRAMD2A, KLF6, OR9Q2, SPA17, DHRS7C, AMDHD2, B4GALT6, WNT7B, LDOC1,
PRPF19, ATG4D, SFXN4, ETFBKMT, TIRAP, TM7SF3, GLOD4, MRM3, TANGO6, APOC4, WFDC5, ERRFI1, LRRTM2, B3GNT3, KANK2, KHDRBS3, ZNF493, LHX4, UTP14A, SLC48A1, CACNA2D4, CYRIA, FANCM, WDHD1, SOCS4,
TIMM13, MEGF6, HARBI1, ATG13, NKX2-4, CFAP36, WNT11, TMEM182, SLC67A2, MEGF10, RAPGEF5, PLEKHG5, NFIB, DYNC2LI1, TBC1D9B, FYCO1, CPAMD8, GRHL1, CDCP1, UBQLN4, SPMIP4, CA10, LGR5, MINDY1, PRUNE1,
CNOT6, SLC25A16, LIAT1, HOXD13, LAMTOR5, GPR152, DRC5, ASB11, GABRR1, NECAP2, SAPCD2, SAMD4A, RARS1, PSMC3IP, MMAB, ZNF785, PTGDR, ETS2, CLTB, DNMBP, BPIFB2, PRPH2, CEP19, GPR20, NCOR2,
RPL8, USP49, TCFL5, MATCAP2, PUM2, AURKAIP1, ABCD1, NPY2R, AFG1L, PIDD1, INF2, PSMA3, TPR, ODR4, MTAP, SLC19A1, SUV39H1, SALL1, ROPN1B, DHRS1, LGI2, ANGEL2, MLNR, SMYD3, PSMD13,
SIRT3, KYAT1, PRAC1, PCDHB16, YIPF7, SCN2B, NEDD1, RBCK1, SIPA1L3, RNF152, RUMY1, MRPL16, SOX4, CD248, FAM50B, TRIB2, KIAA0232, POPDC3, PRMT9, SYNE4, METAP1D, NAIP, FERD3L, SMIM41, NANP,
PHOSPHO2, KLHL23, CFAP210, SEC13, FBXO9, MATN1, PPP1R3E, PIP4K2B, KRTCAP2, BLVRB, GPC4, PNMA6F, PDZD2, ACOX2, TMEM175, MAVS, GOLGB1, RND2, VAT1, KISS1, SUPV3L1, ERC2, ACSL3, ANKRD36B, ADRA1D,
VCY, CRYBA2, PHGDH, SPAG8, TRMT2B, RNF186, SLC35E2B, CYP1B1, LAMB1, TTC16, FKBP3, SPTSSB, BICRA, DEFB124, GTF2H1, VSIG2, EI24, SAAL1, SHB, SEC14L1, PABPC1L2A, INSR, CCDC71, TPBGL, SPRED2,
LAMP2, LZIC, NMNAT1, PRB2, LYPD2, IFRD2, MTERF1, PICALM, PLCB4, ZDHHC4, DIRAS2, GLT8D2, NYAP1, GFOD2, ARFGEF2, MINAR1, MAPKAPK2, NUAK1, SLC2A9, FAM209A, GATD1, ALKBH5, PSTPIP2, QTGAL, VWA5B1,
EWSR1, TMPRSS11D, SH2D4A, PPP1R9B, SMIM20, SOS1, SPPL2B, LSM7, PRAMEF6, IFIT5, PCYT1B, TLCD5, ITM2A, H2AZ2, LRFN4, TCF7L2, CD151, CD207, OSBPL6, ATRIP, ZNF181, HOXC4, TSEN2, C5, SHCBP1,
ABTB3, PPP1R13B, SULT6B1, KRTAP5-1, VRTN, ABCD4, IFNLR1, TRAPPC13, SHLD3, MMP25, IPO11, SNAP47, MINDY4, CGB1, PPIAL4A, PPIAL4C, TMX3, CCDC102B, GPATCH2, MYZAP, ALDH1A1, KNG1, UCMA, KRT85, ARMCX2,
FAM124A, ZNF266, PSD4, FAM241A, DRC11, PLGLB1, NDUFAB1, PKP3, TSPAN3, HHLA2, GOSR2, FAM181A, ALOXE3, SNRPA1, CTF1, GADD45GIP1, KIAA0586, TMEM238L, ALG6, RARA, BORCS6, DRAXIN, CLCN1, UTP3, FAM240C,
AGFG1, PEX26, SYNPO, ESRRG, SLC25A33, PBDC1, WDR59, GIPC1, TSPAN12, MT1F, H3Y2, FEM1C, HIGD1C, PRR5-ARHGAP8, HEATR1, ZNF318, VEGFA, MBIP, INSL6, SBF1, RAB6A, UQCC4, RAB3B, NACA2, AK7,
CLEC4F, BEST2, SPMIP3, CTSD, CAPRIN2, DDX55, SPRR3, SCAP, TCAP, FGF5, LEFTY1, TRMT2A, CNN1, SYNGAP1, CMA1, SPNS3, ANP32B, ADAM21, COX16, SYNJ2BP, SYNJ2BP-COX16, CYP2A6, NFYC, TXNDC15, PIAS1,
IL33, NANOS3, DYRK1B, GSX1, ACOD1, CDAN1, CEP192, CDKN2A, SOCS2, RDH16, ZMYND12, PPCS, POLR3K, SNRNP25, HAX1, DDX24, IFI27L1, TNFRSF13B, KLHL24, LRRC3C, HLA-DOB, MED24, HSPBP1, PHIP, DNAJB11,
LENG9, FASTKD4, STAT1, GPD2, GPBP1, CHAF1B, R3HDML, TRAF1, ARPP19, CNPY4, TAF6, MSANTD1, EPC2, BCAT2, CAPN6, CMBL, KIR3DL2, TAS1R2, EXD1, SLIT3, OPN5, S100PBP, FBXO25, S1PR3, MASTL,
ZNF563, DNAH5, FXYD3, H2AC4, FLRT2, ROPN1, GUCY2C, GTF2E1, FKBP8, NPR1, HERC6, SSH3, AMELY, ARF1, CLCN4, MAP9, PRPF8, TSPY2, NIPSNAP3A, MYO18A, PRKAR2A, JUP, CFAP276, ROPN1L, DPH7,
ATP8A1, MECP2, ZP3, KCTD15, USP9X, CAPZA3, PLCZ1, ZNF362, ABCA9, POLG2, PIGK, STRIT1, KCNN4, STPG3, GNAL, CKB, PSMG2, SPIRE1, SYNE1, CCDC112, ECT2L, TAOK2, PDCL3, KRTAP10-1, ITGB7,
ZFAND5, INSM2, GIMAP7, SLAMF8, SDR16C5, XAF1, MARCHF3, AK1, IGSF9, SPATA45, NRG3, LRFN1, FBXO15, BIRC2, KREMEN1, RSPH3, IL17RB, CCNY, FAM3C, LRATD2, KCNQ5, SPRYD3, TMEM141, WWOX, ELK4,
KCNA5, TAF1C, RETN, IL21R, LYSMD4, TAAR8, KCNJ18, MRAP2, SMYD2, RPS12, TCOF1, ZDHHC14, RAD9A, VILL, TTC3, SEC61A1, CFAP53, ARL16, OR10Z1, NEFL, CTSA, ANKRD20A1, UBE2D1, RHOV, BTBD6

Gene list: MTF1
metal-regulatory transcription factor 1. This gene encodes a transcription factor that induces expression of metallothioneins and other genes involved in metal homeostasis in response to heavy metals such as cadmium, zinc, copper, and silver. The protein is a nucleocytoplasmic shuttling protein that accumulates in the nucleus upon heavy metal exposure and binds to promoters containing a metal-responsive element (MRE). [provided by RefSeq, Jul 2008] (NCBI Entrez Gene Database, 4520)
Link: https://ncbi.nlm.nih.gov/gene/4661
